# SUMO-specific endopeptidase activity

Organism: Canis lupus familiaris
Source: Gene Ontology annotations
Aspect: molecular function
Evidence codes: IBA biological aspect of ancestor; IEA electronic annotation

Catalysis of the hydrolysis of peptide bonds between an alpha-carboxyl group and an alpha-amino group within the small conjugating protein SUMO.

Genes annotated directly (4):
- A0A8I3N564: enables, IEA
- SENP2 (SUMO specific peptidase 2): enables, IEA
- SENP7 (SUMO specific peptidase 7): enables, IBA; IEA
- SENP6 (SUMO specific peptidase 6): enables, IEA

Identifier: GO:0070139
Parent terms: is a ubiquitin-like protein-specific endopeptidase activity
